mitotic recombination (GO:0006312)
Saccharomyces cerevisiae, YeastEnrichr library GO Biological Process 2018

Set type: genes annotated to a Gene Ontology biological process

Genes (43):
- ARP8 (Arp8p)
- BRE1 (E3 ubiquitin-protein ligase BRE1)
- BUD32 (serine/threonine protein kinase BUD32)
- CGI121 (Cgi121p)
- DMC1 (recombinase DMC1)
- GON7 (chromatin DNA-binding EKC/KEOPS complex subunit GON7)
- IES3 (Ies3p)
- IES4 (Ies4p)
- IES5 (Ies5p)
- INO80 (chromatin-remodeling ATPase INO80)
- IRC15 (Irc15p)
- IRC19 (Irc19p)
- IRC4 (Irc4p)
- IRC5 (putative ATPase)
- IRC8 (Irc8p)
- KAE1 (tRNA N6-adenosine threonylcarbamoyltransferase)
- MEC1 (protein kinase MEC1)
- MEC3 (Mec3p)
- MSH2 (mismatch repair ATPase MSH2)
- MSH3 (mismatch repair protein MSH3)
- NHP10 (Nhp10p)
- PCC1 (chromatin DNA-binding EKC/KEOPS complex subunit PCC1)
- PIF1 (DNA helicase PIF1)
- RAD1 (ssDNA endodeoxyribonuclease RAD1)
- RAD10 (DNA repair protein RAD10)
- RAD50 (MRX complex DNA-binding subunit)
- RAD51 (recombinase RAD51)
- RAD52 (recombinase RAD52)
- RAD54 (DNA-dependent ATPase RAD54)
- RAD57 (putative DNA-dependent ATPase RAD57)
- RAD59 (Rad59p)
- RAD6 (E2 ubiquitin-conjugating protein RAD6)
- RFA1 (replication factor A subunit protein RFA1)
- RFA2 (Rfa2p)
- RFA3 (Rfa3p)
- SGS1 (ATP-dependent DNA helicase SGS1)
- YRF1-1 (Y' element ATP-dependent helicase protein 1 copy 1)
- YRF1-2 (Y' element ATP-dependent helicase protein 1 copy 2)
- YRF1-3 (Y' element ATP-dependent helicase protein 1 copy 3)
- YRF1-4 (Y' element ATP-dependent helicase protein 1 copy 4)
- YRF1-5 (Y' element ATP-dependent helicase protein 1 copy 5)
- YRF1-6 (Y' element ATP-dependent helicase protein 1 copy 6)
- YRF1-7 (Y' element ATP-dependent helicase protein 1 copy 7)
